# queuine tRNA-ribosyltransferase activity (GO:0008479)

Organism: Homo sapiens
Source: miEAA, GO Annotations indirect mature

microRNAs (48):
- hsa-miR-153-3p
- hsa-miR-1827
- hsa-miR-193b-3p
- hsa-miR-340-3p
- hsa-miR-361-5p
- hsa-miR-3613-3p
- hsa-miR-3622b-5p
- hsa-miR-3667-3p
- hsa-miR-3689d
- hsa-miR-371a-5p
- hsa-miR-371b-5p
- hsa-miR-372-5p
- hsa-miR-373-5p
- hsa-miR-377-5p
- hsa-miR-448
- hsa-miR-4486
- hsa-miR-4649-3p
- hsa-miR-4649-5p
- hsa-miR-4691-5p
- hsa-miR-4708-3p
- hsa-miR-4722-5p
- hsa-miR-4768-3p
- hsa-miR-5197-5p
- hsa-miR-5582-3p
- hsa-miR-590-3p
- hsa-miR-6086
- hsa-miR-6134
- hsa-miR-616-5p
- hsa-miR-6501-3p
- hsa-miR-661
- hsa-miR-665
- hsa-miR-6729-5p
- hsa-miR-6734-3p
- hsa-miR-6749-3p
- hsa-miR-6756-3p
- hsa-miR-6792-3p
- hsa-miR-6808-5p
- hsa-miR-6827-3p
- hsa-miR-6840-3p
- hsa-miR-6851-5p
- hsa-miR-6868-3p
- hsa-miR-6880-5p
- hsa-miR-6893-5p
- hsa-miR-7847-3p
- hsa-miR-92a-3p
- hsa-miR-93-3p
- hsa-miR-939-3p
- hsa-miR-940
